# hypothyroidism

Organism: Homo sapiens
Source: Harmonizome dataset DISEASES Text-mining Gene-Disease Association Evidence Scores
Set type: disease
Association: gene-disease associations from automated text-mining of biomedical literature
Measurement: association by text-mining

A deficiency of thyroid hormone. (Experimental Factor Ontology, EFO_0004705)

Genes (465):
TRH, TG, TPO, SERPINA7, TSHB, THRB, TSHR, PRL, TXNRD2, PAX8, DIO2, THRA, FOXE1, POMC, DUOXA2, DUOX2, IGF1, INS, SLC5A7, NKX2-1, SLC5A8, SLC26A4, THRSP, IYD, GHRH,
SEM1, SLC5A5, SHBG, SLC16A2, TRHR, AVP, IGSF1, GNRH1, DIO1, NRGN, DNAH8, PROP1, POU1F1, APOB, PIK3C2A, LEP, ALB, PTH, TPST2, TTR, DIO3, DUOX1, IFNA1, GLIS3, CRH,
IGFBP3, DUOXA1, GNAS, CRP, MYH6, SST, GH1, BGLAP, COG2, STARD6, LPL, CALCA, MGP, CTSH, GCG, TRHDE, ALPG, ALPP, ALPL, FTH1, FTL, VWF, CTLA4, GPX4, ABHD16A,
GPX1, GPX5, PLN, CKAP2, FSHR, GAD2, HESX1, REN, SLCO1C1, CLTC, LHX3, CS, GHRL, NKX2-5, CDC42EP1, SYDE2, RASD2, GHR, AIRE, USP20, ATP2A2, HLA-DRB1, UBR1, APOA1, IL2,
MARCHF6, ADCY2, DBH, BDNF, SOD2, ZNF764, NT5E, CAT, PDE8B, LPA, TECTB, CALM3, CALM2, NPPA, CALM1, ZNF252P, WSB1, ARPC5, MB, VIP, TRIM37, MYBPC1, SELENOS, RALGAPA2, GOT2,
CAPZB, CD4, GOT1, BCHE, ACHE, F8, IFNA2, PYGB, PYGL, CBLIF, UCP1, AKTIP, SERPINA6, CREB1, AQP2, RTN1, CYP7A1, RELN, PYGM, RCAN2, GNA15, SYT12, PCP2, TPST1, NR1D1,
NCOR1, OR6F1, KTI12, KCNA5, TF, ACE, KCND2, RAB3D, GNA11, GPHB5, NMB, CPB2, G6PD, DECR1, ALMS1, APOE, TBX1, CD79A, MBP, KCNB1, ORC1, CAMK4, TH, CNP, HLA-A,
HK1, DNAJC17, GHRHR, LHCGR, SFTA3, ACKR1, SULT2A1, ACLY, PFKM, HLA-C, DNPEP, CXCL10, RBM28, ETNPPL, USP24, F3, ACP3, NLGN3, STAMBP, DBR1, ADA, ME2, MDH2, SLC7A3, PRELID1,
LIPC, PTPN22, LDHA, PNMT, CST3, PVALB, MDH1, DCX, PKLR, NOX3, ATP2A1, ME1, NPS, PKM, EIF2AK3, NGRN, SYT1, GPD2, GAST, TES, SUCLG2, CHRFAM7A, SLC12A1, FOS, AFP,
MAP1A, PON1, CTNS, LDHAL6B, CA1, SALL1, RABGGTA, UGT1A10, UGT1A8, IFNA21, BARHL1, UGT1A5, SLC16A10, TUBA1A, INSR, MARK1, MUL1, INHA, HSD3B1, USP33, NGF, MMP11, SOX3, MC4R, IFNA17,
LCLAT1, UGT1A9, IGFBP1, LDHC, UCP3, F2, KCNE2, LDHB, RETN, ME3, XKR4, GGT1, SCG5, STX16, GMPR, TAC1, LDHAL6A, CA4, ODF4, ARPC5L, AMH, SLC35A2, DKK4, OR2H2, IL1B,
RHPN2, AGRP, CETP, IFNB1, IL2RA, SLC13A1, TGM4, UGT1A1, C11orf58, DCT, DMXL2, CDK5R2, CKMT1A, ARC, SLC26A2, CHAT, TAS1R1, CKMT2, APOA2, NPBWR1, MXD3, RBFOX3, EFHD1, OPN1MW2, NR3C1,
LHX4, NPY, APPL1, GSTA1, TPH1, FLNB, CKMT1B, CBX4, FBXL20, FBN2, HHEX, SNAP23, GLIS1, RET, SRCAP, EPHA5, PITPNB, UGT1A4, ADRB3, MIB2, ATP13A1, CEPT1, CERS5, NEFH, LIPE,
F7, ACTG1, TNFRSF11B, HMGCR, WWTR1, SHH, OPN1LW, SHOX, LDLR, INHBC, PAX2, SFTPB, UGT1A7, ACOX1, GSTA3, OPN1MW, DYNLL1, GSTA2, GSTA4, GLTP, GPHA2, CYP2C9, GAP43, CHPT1, FASLG,
ACTA1, PLG, CP, LPO, MCM7, LRP8, VEGFA, EDC3, CYP3A4, PCNA, SLC5A3, FASN, FLNA, DACT2, HSPA1L, HS6ST2, IRF6, NEFM, HBA2, NOX5, KCNQ4, CKB, ENO3, CALB2, SERPINE1,
FOXP4, SMUG1, CALB1, BTD, PRDX5, NUDT10, CCAR1, GHSR, EFL1, IL6, BAX, GSR, TNNI1, ATP11A, INPP5J, RNASEH2A, SERINC5, NIN, ITIH1, UGT1A6, PTPN12, NTF3, MGAM, PLCH2, GLIS2,
PTPRD, AVPR2, TNF, HOXB2, HOXA2, FOXP2, MSX1, GLI2, ITIH2, IGFALS, ITIH3, MCRIP2, SERPINA9, GLI1, B4GALT6, CKM, HYAL2, NTNG1, NEUROD2, NTNG2, FGFR2, SAR1A, RAP2B, RAB1B, F2R,
ARF3, SFTPC, NKX6-1, VPREB1, RPS6KA1, CEL, TNFRSF25, FRG1, ERP29, SMARCAL1, WDHD1, SLC1A3, MEMO1, THOP1, HTRA2, TGM1, COL1A2, CA10, HOXB4, SGPL1, ANXA6, NGDN, CREBBP, THEM5, ICAM3,
SLC1A2, LATS1, SEPTIN2, TGFB3, PLA2G1B, ELP1, CRYBB2, NME4, NME3, NCOR2, PRDM16, VEGFD, SDC2, GCDH, C4A
